Organism: Homo sapiens
Source: DisGeNET, all sources
Class: Neoplastic Process

Score below 0.1, mostly text-mined (7):
- TP53 (tumor protein p53)
- BCL2 (BCL2 apoptosis regulator)
- HLA-DRB1 (major histocompatibility complex, class II, DR beta 1)
- MGMT (O-6-methylguanine-DNA methyltransferase)
- TIMP1 (TIMP metallopeptidase inhibitor 1)
- ATF6 (activating transcription factor 6)
- HPP1

Disease: Ulcerative Colitis-Associated Colorectal Adenocarcinoma
UMLS: C3272820
